Disease: Enteritis
Species: Homo sapiens
Database: Rat Genome Database disease ontology annotations
Description: Inflammation of any segment of the SMALL INTESTINE.
Identifier: DOID:9007156
Synonyms: Enteritides
Parent terms: is a gastroenteritis; is a intestinal disease
Child terms with annotated genes: ileitis (10); eosinophilic gastroenteritis (6)
Evidence codes: EXP inferred from experiment; ISO sequence orthology

Genes annotated directly (5):
- CCR1 (C-C motif chemokine receptor 1): ISO PMID:11875005
- CXCL1 (C-X-C motif chemokine ligand 1): ISO PMID:19148791
- ICAM1 (intercellular adhesion molecule 1): ISO PMID:20885979
- MPO (myeloperoxidase): ISO PMID:20950601
- TNFSF15 (TNF superfamily member 15): EXP from CTD PMID:20980995

Further genes annotated to more specific terms (16):
TLR4, P2RX7, CD80, IL10, SERPINA1, TLR2, ITGAM, IL5, IL17A, OSMR, CCR2, SIN3A, CCR3, CCL26, FGFR2, AFG3L2
